Disease: Nephritis, Interstitial
Species: Homo sapiens
Database: DisGeNET, curated associations
UMLS: C0027707
Class: Disease or Syndrome

Associated genes (24):
- CCL7 (C-C motif chemokine ligand 7): score 0.50; CTD; 1 papers
- UMOD (uromodulin): score 0.37; GENOMICS_ENGLAND; 0 papers
- CLCN5 (Cl-/H+ antiporter 5): score 0.31; GENOMICS_ENGLAND; 0 papers
- SLC4A1 (solute carrier family 4 member 1 (Diego blood group)): score 0.31; GENOMICS_ENGLAND; 0 papers
- FAN1 (FANCD2 and FANCI associated nuclease 1): score 0.31; GENOMICS_ENGLAND; 1 papers
- ALB (albumin): score 0.30; CTD; 4 papers
- APRT (adenine phosphoribosyltransferase): score 0.30; GENOMICS_ENGLAND; 1 papers
- ATP6V1B1 (ATPase H+ transporting V1 subunit B1): score 0.30; GENOMICS_ENGLAND; 0 papers
- CRP (C-reactive protein): score 0.30; CTD; 1 papers
- CYP2C9 (cytochrome P450 family 2 subfamily C member 9): score 0.30; CTD; 1 papers
- CYP2D6 (cytochrome P450 family 2 subfamily D member 6 (gene/pseudogene)): score 0.30; CTD; 1 papers
- DCN (decorin): score 0.30; CTD; 1 papers
- DHCR7 (7-dehydrocholesterol reductase): score 0.30; GENOMICS_ENGLAND; 0 papers
- GLA (galactosidase alpha): score 0.30; GENOMICS_ENGLAND; 0 papers
- NGF (nerve growth factor): score 0.30; CTD; 1 papers
- REN (renin): score 0.30; GENOMICS_ENGLAND; 0 papers
- CCL1 (C-C motif chemokine ligand 1): score 0.30; CTD; 1 papers
- CCL2 (C-C motif chemokine ligand 2): score 0.30; CTD; 1 papers
- SLC3A1 (solute carrier family 3 member 1): score 0.30; GENOMICS_ENGLAND; 0 papers
- SLC12A3 (solute carrier family 12 member 3): score 0.30; GENOMICS_ENGLAND; 0 papers
- THBS1 (thrombospondin 1): score 0.30; CTD; 1 papers
- SLC7A9 (solute carrier family 7 member 9): score 0.30; GENOMICS_ENGLAND; 0 papers
- SEC61A1 (SEC61 translocon subunit alpha 1): score 0.30; GENOMICS_ENGLAND; 1 papers
- SLC16A12 (solute carrier family 16 member 12): score 0.30; GENOMICS_ENGLAND; 0 papers
